# Color Blindness, Red

Organism: Homo sapiens
Source: DisGeNET, curated associations
Class: Disease or Syndrome

Associated genes (5):
- CNGA3 (cyclic nucleotide gated channel subunit alpha 3): score 0.30; CTD; 1 papers
- GNAT2 (G protein subunit alpha transducin 2): score 0.30; CTD; 1 papers
- PDE6H (phosphodiesterase 6H): score 0.30; CTD; 1 papers
- ATF6 (activating transcription factor 6): score 0.30; CTD; 1 papers
- CNGB3 (cyclic nucleotide gated channel subunit beta 3): score 0.30; CTD; 1 papers

UMLS: C0155015
